CGB5 (Homo sapiens): relations recorded in curated interaction databases

CGB5 interacts with APP (BioGRID) [PMID 21832049]; CFTR (IntAct) [PMID 35156780]; CGA (IntAct/DIP/BioGRID/HPRD) [PMID 7922031, 8202136, 10373373, 10563789, 31467278]; CLSTN3 (BioGRID) [PMID 33961781]; DDX39A (BioGRID) [PMID 32393512]; DNAJC5 (IntAct/BioGRID) [PMID 29997244]; FBLN1 (BioGRID) [PMID 33961781]; GPHA2 (IntAct) [PMID 12045258]; IGSF3 (BioGRID) [PMID 33961781]; LHCGR (HPRD) [PMID 2254302]; NID2 (BioGRID) [PMID 33961781]; NLGN3 (IntAct/BioGRID) [PMID 25464930]; PLAC1 (BioGRID) [PMID 33961781]; SMCP (IntAct/BioGRID) [PMID 32296183]; TRIP6 (BioGRID) [PMID 33961781].
CGB5 is in a complex with CGA (IntAct) [PMID 7922031, 14681455].